tRNA wobble cytosine modification
Mus musculus, Gene Ontology annotations

The process in which a cytosine at position 34 of a tRNA is post-transcriptionally modified. The wobble nucleoside of the tRNA sequence  (position 34) corresponds to the first position of the anticodon.

Identifier: GO:0002101
Parent terms: is a tRNA wobble base modification
Child terms with annotated genes: tRNA wobble base cytosine methylation (3)
Aspect: biological process
Evidence codes: IBA biological aspect of ancestor; IEA electronic annotation; ISO sequence orthology; ISS sequence or structural similarity

Genes annotated directly (2):
- Alkbh1 (alkB homolog 1, histone H2A dioxygenase): involved in, ISS; IEA; ISO
- Nat10 (N-acetyltransferase 10): involved in, IBA

Further genes annotated to more specific terms (3):
Nsun2 Nsun3 Nsun4
